Organism: Homo sapiens
Source: Enrichr library PFOCR Pathways 2023
Set type: genes read from a pathway figure of a published paper
Resource: https://pfocr.wikipathways.org/

Genes (9):
- VWF (von Willebrand factor)
- CYP1A2 (cytochrome P450 family 1 subfamily A member 2)
- P2RY12 (purinergic receptor P2Y12)
- TBXAS1 (thromboxane A synthase 1)
- ADCY3 (adenylate cyclase 3)
- F2 (coagulation factor II, thrombin)
- F2R (coagulation factor II thrombin receptor)
- GNAS (GNAS complex locus)
- CYP3A4 (cytochrome P450 family 3 subfamily A member 4)

Gene set: PMC3235907 F1
Study: PMC3235907
